Organism: Candida tropicalis MYA-3404
Source: Gene Ontology annotations
Aspect: biological process
Evidence codes: IEA electronic annotation

Genes annotated directly (1):
- SSU81 (osmosensor): acts upstream of or within, IEA

GO term: osmosensory signaling pathway via Sho1 osmosensor
The series of molecular signals generated in response to osmotic change, as mediated through a Sho1 osmosensor system.
Identifier: GO:0007232
Synonyms: osmosensory signalling pathway via Sho1 osmosensor; signal transduction during osmotic stress via Sho1 osmosensor
Parent terms: is a osmosensory signaling pathway
